Gene list: GOBP_POSITIVE_REGULATION_OF_SPINDLE_ASSEMBLY
Species: Mus musculus
Database: MSigDB 2026.2.Mm, GO biological process
Description: positive regulation of spindle assembly
Exact source: GO:1905832

Members (8):
- Cpap (centrosome assembly and centriole elongation protein)
- Dync1h1 (dynein cytoplasmic 1 heavy chain 1)
- Gpsm2 (G-protein signalling modulator 2 (AGS3-like, C. elegans))
- Mapk15 (mitogen-activated protein kinase 15)
- Numa1 (nuclear mitotic apparatus protein 1)
- Sass6 (SAS-6 centriolar assembly protein)
- Spag5 (sperm associated antigen 5)
- Stil (Scl/Tal1 interrupting locus)
